# regulation of fatty acid oxidation

Organism: Canis lupus familiaris
Source: Gene Ontology annotations
Aspect: biological process
Evidence codes: IEA electronic annotation

Any process that modulates the frequency, rate or extent of fatty acid oxidation.

Genes annotated directly (2):
- PDK4 (pyruvate dehydrogenase kinase 4): involved in, IEA
- MLYCD (malonyl-CoA decarboxylase): involved in, IEA

Further genes annotated to more specific terms (17):
LONP2, IRS1, ETFBKMT, SOX9, ACACB, GDF15, PLIN5, KLHL25, MTLN, ABCD2, ABCD1, TYSND1, TWIST1, APPL2, ABCB11, IRS2, SIRT4

Identifier: GO:0046320
Parent terms: is a regulation of fatty acid metabolic process
Regulates: regulates fatty acid oxidation
Child terms with annotated genes: regulation of fatty acid beta-oxidation (12); positive regulation of fatty acid oxidation (10); negative regulation of fatty acid oxidation (6)
